Organism: Canis lupus familiaris
Source: Gene Ontology annotations
Aspect: biological process
Evidence codes: IEA electronic annotation

Genes annotated directly (1):
- F12 (coagulation factor XII): involved in, IEA

GO term: plasma kallikrein-kinin cascade
A series of reactions that takes place outside the cell occurring in response to tissue damage and initiated within blood plasma by the action of activated Factor XII (Hageman Factor) on prekallikrein to convert it to plasma kallikrein, and the subsequent reaction of plasma kallikrein with high molecular weight kininogen. The ultimate product of the plasma kallikrein-kinin cascade is bradykinin, an agent known to induce smooth muscle contraction, vasoconstriction, and increased vascular permeability.
Identifier: GO:0002353
Parent terms: is a kinin cascade
Child terms with annotated genes: Factor XII activation (1)
